Organism: Saccharomyces cerevisiae
Source: YeastEnrichr library GO Molecular Function 2018
Set type: genes annotated to a Gene Ontology molecular function

Genes (19):
- MAF1 (RNA polymerase III-inhibiting protein MAF1)
- SUA7 (transcription factor SUA7)
- PCF11 (Pcf11p)
- TFA1 (transcription factor TFIIE subunit TFA1)
- CDC28 (cyclin-dependent serine/threonine-protein kinase CDC28)
- BRF1 (transcription factor TFIIIB subunit BRF1)
- RTT103 (Rtt103p)
- CTR9 (Ctr9p)
- NPL3 (mRNA-binding protein NPL3)
- PAF1 (Paf1p)
- ESS1 (peptidylprolyl isomerase ESS1)
- CDC73 (Cdc73p)
- SPT4 (transcription elongation factor SPT4)
- ELP4 (Elongator subunit ELP4)
- TFA2 (transcription factor TFIIE subunit TFA2)
- SPT5 (transcription elongation factor SPT5)
- DST1 (transcription elongation factor DST1)
- RRN3 (rDNA-binding RNA polymerase I transcriptional factor)
- ELF1 (Elf1p)

Gene list: RNA polymerase core enzyme binding (GO:0043175)
